Organism: Homo sapiens
Source: ChEA3 tissue library, hematopoietic
Content: genes co-expressed with the factor in samples of this tissue

Co-expressed genes (300):
OR51B4, ALDH1A2, CH17-60O17.11, IGHVII-44-2D, CTD-2521M24.4, HJV, GJC1, RP11-401N16.2, RP11-307A17.2, PRAME, RP1-20N18.4, SRCIN1, PRAMEF30P, OR8G3, RP11-30H9.1, ZNF556, HES2, PSPN, TRUB2, GAGE13, EFCAB10, SPOCD1, CHDH, PPEF1, ZNF414,
OR5AC2, PATJ, CROCCP3, AC104131.1, RPL23AP47, OR51K1P, EPPIN, RP1-217P22.2, TYRO3, RP11-1037D22.1, ABCB10P4, SCN1B, PASD1, SSTR2, RFPL4B, IQCF6, HMGN1P18, RHOXF2, FAM177A1, GDPGP1, GGT6, THAP12P4, RP11-215A19.2, PDE4C, CFAP54,
AC012512.1, GSDMB, COQ6, RP11-810H18.1, AC103563.3, CATSPERG, RP11-347J14.4, ADAM7, AL591704.9, SSX1, CIMIP5, AP002962.1, MAGEB1, LCE2B, RSPH1, RP5-1063M23.3, OR2AL1P, LYZL4, RP11-365P13.6, MARK2P4, ELL2P3, RP11-456A14.1, CPED1, RP4-666O22.3, CXCL1P1,
EIF5P2, CLDN25, UBTFL3, PTGES3P5, PECR, MTCO2P5, RP4-724P12.2, ST6GALNAC2P1, RP11-44N17.2, RP11-118H4.3, MTNR1A, RP11-79M21.3, AC008914.1, RP11-223J15.2, PGAM1P13, AF238378.7, RXFP3, OR5AL1, GS1-600G8.4, SPEM2, TSPAN10, WNT8A, RP11-667M19.5, TTYH1, RP11-25D10.2,
CA5A, MAGEC1, PDE4DIP, RP11-561N12.8, MAGEA7P, RP11-286N22.8, OBSCN-AS1, OR4A18P, TRIM63, ERICH2, AC016712.1, AC060834.2, ZNF713, RP11-397K18.1, CPA4, CCDC122, PIGPP4, ZFR2, RIMS2, RP11-428I12.1, DLK2, RP11-616K6.1, CYB5R2, IZUMO2, AC027124.3,
OR4K6P, TRPM6, SYT5, GAGE2A, RP11-104H15.12, CHN2, POLR2CP1, RP11-555K2.2, DISP2, LIPF, OR51A4, TXNDC12, INSYN1, ZBTB8B, SLC29A4, GEMIN6, PCDHB1, SLC25A24P2, BSNDP4, RP11-429A20.2, VN1R4, OR2AT4, SERAC1, TIPE3, CCDC24,
RP11-787P24.4, TRIML2, LINC02210, TMEM213, FAM90A27P, PLPP2, ERBB2, DOCK8-AS1, AC009274.6, RP11-68D16.2, MAGEA12, RP11-96F8.1, SAGE1, KRTAP2-2, RP11-101E19.7, KB-1980E6.2, SHISA9, KLF2P4, BCAS2, SPATA6L, FTLP3, TPH2, FBXW10, RP11-123G9.1, CATSPER2,
FARP1, C6orf141, NCOR1P2, CFL1P8, SPNS1, SAMD5, AGTR2, SCLY, KLK13, RPS20P22, SLC4A8, RP11-548K12.3, ADGRF1, RP11-174C7.1, WIZP1, ADAM29, GAGE12F, GAGE12G, SMAGP, MOBP, SEC14L6, ASAP3, CCL16, IFT22, CATIP,
AMN1, IGHVII-44-2, OR4A14P, ZC3H11D, TSLIG3C, NAA11, CT55, DEPDC1B, ARHGAP29, CT45A2, FITM2, GPRC5A, MAGEB2, CATSPER2P1, ACSM2A, MOGAT3, FGF13, SSMEM1, NOP56P2, WTIP, DRAXIN, RP11-782K4.1, GPR157, GAPDHP15, SCN3B,
CHST6, SYNPO2L, MAGEA9B, PNLIPRP1, ACOT12, DENND2A, RP11-536C10.3, SLC14A2, TRIM73, HAMP, KCNH6, MIPOL1, ARK2C, SLC9A4, OR52D1, PRKN, LLNLF-18A12.1, KRTAP13-4, RP11-111E14.2, COLGALT2, TTL, CSPG4P12, OTUD7B, CYP2B6, HMGB3P27,
GTF2IRD1, TMC2, MYH13, SLC35E3, NPFFR1, ETF1P2, FGFR2, TCF23, XDH, SLC15A1, FAM3A, ADIPOQ, CYP2B7P, RP11-58E21.1, ASPA, ELAVL2, SCD5, CBS, PDLIM2, SELENOW, RP11-28B23.1, DACT3, NANOGP10, PPP5D1P, SCIN,
CNDP1, LRRC57, RP11-139G7.1, SOX13, MYLK3, RP11-536P16.5, MDS2, CDH15, TNFRSF9, AC093826.1, PKD1L2, DYNAP, CLCN5, OPRD1, RP11-382D8.5, FBXO48, KRT12, CAMK2B, LYPD5, SYTL2, RP11-440D17.2, OLA1P1, AC008072.1, DNAAF1, DBX1

Transcription factor: CTCFL (CCCTC-binding factor like)
